# Cowden disease

Organism: Homo sapiens
Source: Enrichr library Jensen DISEASES
Set type: genes associated with a disease
Resource: http://diseases.jensenlab.org/

Genes (17):
- AKT1 (AKT serine/threonine kinase 1)
- BMPR1A (bone morphogenetic protein receptor type 1A)
- BRCA1 (BRCA1 DNA repair associated)
- BRCA2 (BRCA2 DNA repair associated)
- FOXI1 (forkhead box I1)
- G3V173
- JPH1 (junctophilin 1)
- KLLN (killin, p53 regulated DNA replication inhibitor)
- LYPD1 (LY6/PLAUR domain containing 1)
- PTEN (phosphatase and tensin homolog)
- SDHB (succinate dehydrogenase complex iron sulfur subunit B)
- SDHD (succinate dehydrogenase complex subunit D)
- STK11 (serine/threonine kinase 11)
- STK11IP (serine/threonine kinase 11 interacting protein)
- TNS1 (tensin 1)
- USF3 (upstream transcription factor family member 3)
- XRCC2 (X-ray repair cross complementing 2)
